biotin carboxylase activity
Drosophila melanogaster, Gene Ontology annotations

Catalysis of the reaction: ATP + biotin-carboxyl-carrier protein + CO2 = ADP + phosphate + carboxybiotin-carboxyl-carrier protein.

Identifier: GO:0004075
Parent terms: is a ligase activity, forming carbon-nitrogen bonds
Aspect: molecular function
Evidence codes: IEA electronic annotation

Genes annotated directly (3):
- ACC (Acetyl-CoA carboxylase): enables, IEA
- Mccc1 (Methylcrotonoyl-CoA carboxylase 1): enables, IEA
- PCB (Pyruvate carboxylase): enables, IEA
